DrugBank Drug Targets
Organism: Homo sapiens
Source: Harmonizome
Sets of proteins targeted by drugs by manual literature curation

## Diclofenamide
A sulfonamide that is benzene-1,3-disulfonamide in which the hydrogens at positions 4 and 5 are substituted by chlorine. An oral carbonic anhydrase inhibitor, it partially suppresses the secretion (inflow) of aqueous humor in the eye and so reduces intraocular pressure. It is used for the treatment of glaucoma. (Chemical Entities of Biological Interest Ontology, CHEBI_101085)
Genes: CA1, CA2, CA4, CA7

## Pimecrolimus
Genes: CYP3A4, FKBP1A, MTOR

## 2,6-dibromo-4-[(E)-2-phenylethenyl]phenol
Genes: TTR

## Asimadoline
Genes: OPRK1

## AT7519
Genes: CDK1

## Levomilnacipran
Genes: CYP2J2, SLC6A2, SLC6A4

## Tecadenoson
Genes: ADORA1

## Vancomycin
A complex glycopeptide from Streptomyces orientalis. It inhibits a specific step in the synthesis of the peptidoglycan layer in the Gram-positive bacteria Staphylococcus aureus and Clostridium difficile. (Chemical Entities of Biological Interest Ontology, CHEBI_28001)
Genes: SLC22A6

## Biricodar dicitrate
Genes: ABCB5, ABCC1, ABCG2

## Thimerosal
An alkylmercury compound (approximately 49% mercury by weight) used as an antiseptic and antifungal agent. (Chemical Entities of Biological Interest Ontology, CHEBI_9546)
Genes: OXCT1

## 3-(2,6-difluorophenyl)-2-(methylthio)quinazolin-4(3H)-one
Genes: PDE7A

## Mesoridazine
Genes: DRD2, HTR2A

## Nitroglycerin
A nitroglycerol that is glycerol in which the hydrogen atoms of all three hydroxy groups are replaced by nitro groups. It acts as a prodrug, releasing nitric oxide to open blood vessels and so alleviate heart pain. (Chemical Entities of Biological Interest Ontology, CHEBI_28787)
Genes: ALDH2, NPR1

## 3-(6-CYCLOHEXYLMETHOXY-9H-PURIN-2-YLAMINO)-BENZENESULFONAMIDE
Genes: CCNA2

## Hyoscyamine
Genes: CHRM1, CHRM2, CHRM3, CHRM4

## Chlorambucil
Genes: GSTP1, SLCO1A2

## 3-Hydroxy-Myristic Acid
Genes: LY96, TLR4

## Linezolid
Genes: MAOA, MAOB

## Silodosin
Genes: ABCB4, ADRA1A, ADRA1B, ADRA1D, UGT2B7

## Oxprenolol
Genes: ADRB1, ADRB2, SLC22A2

## ARC1779
Genes: GP1BA, VWF

## Hydroxyproline
A proline derivative that is proline substituted by at least one hydroxy group. (Chemical Entities of Biological Interest Ontology, CHEBI_24741)
Genes: SLC36A1

## Defibrotide
Genes: ADORA1, ADORA2A, ADORA2B

## Dexloxiglumide
Genes: CCKAR

## Ethylisothiourea
Genes: NOS2, NOS3

## Edotecarin
Genes: TOP1

## Chlormezanone
Genes: TSPO

## 4-Flourobenzenesulfonamide
Genes: CA2

## Thiethylperazine
Genes: DRD1, DRD2, DRD4

## Moxifloxacin
A quinolone that consits of 4-oxo-1,4-dihydroquinoline-3-carboxylic acid bearing a cyclopropyl substituent at position 1, a fluoro substitiuent at position 6, a (4aS,7aS)-octahydro-6H-pyrrolo[3,4-b]pyridin-6-yl group at position 7 and a methoxy substituent at position 8. A member of the fluoroquinolone class of antibacterial agents. (Chemical Entities of Biological Interest Ontology, CHEBI_63611)
Genes: TOP2A

